# positive regulation of lipophagy (GO:1904504)

Organism: Mus musculus
Source: miEAA, GO Annotations indirect mature

microRNAs (27):
- mmu-miR-466a-3p
- mmu-miR-466c-3p
- mmu-miR-466b-3p
- mmu-miR-466d-5p
- mmu-miR-15a-5p
- mmu-miR-883a-5p
- mmu-miR-5125
- mmu-miR-1187
- mmu-miR-466a-5p
- mmu-miR-467g
- mmu-miR-466e-3p
- mmu-miR-466p-3p
- mmu-miR-466d-3p
- mmu-miR-466k
- mmu-miR-466i-5p
- mmu-miR-466p-5p
- mmu-miR-184-3p
- mmu-miR-466n-5p
- mmu-miR-297b-3p
- mmu-miR-1943-5p
- mmu-miR-511-3p
- mmu-miR-466o-3p
- mmu-miR-466l-5p
- mmu-miR-466e-5p
- mmu-miR-1b-5p
- mmu-miR-466m-3p
- mmu-miR-1198-5p
